Organism: Mus musculus
Source: MSigDB 2026.2.Mm, WikiPathways

Members (13):
- Crhr1 (corticotropin releasing hormone receptor 1)
- Grin2d (glutamate receptor, ionotropic, NMDA2D (epsilon 4))
- Fos (Fos proto-oncogene, AP-1 transcription factor subunit)
- Nlgn1 (neuroligin 1)
- Prkcb (protein kinase C, beta)
- Htr2a (5-hydroxytryptamine (serotonin) receptor 2A)
- Plcd4 (phospholipase C, delta 4)
- Htr2c (5-hydroxytryptamine (serotonin) receptor 2C)
- Ppp3ca (protein phosphatase 3, catalytic subunit, alpha isoform)
- Crh (corticotropin releasing hormone)
- Htr1a (5-hydroxytryptamine (serotonin) receptor 1A)
- Plek (pleckstrin)
- Arc (activity regulated cytoskeletal-associated protein)

Gene list: WP_SEROTONIN_AND_ANXIETY_RELATED_EVENTS
Serotonin and anxiety related events
Exact source: WP2140
